Disease: autosomal dominant distal hereditary motor neuronopathy 14
Species: Xenopus laevis
Database: Alliance of Genome Resources disease annotations
Description: An autosomal dominant distal hereditary motor neuronopathy that has material basis in heterozygous mutation in the DCTN1 gene on 2p13.1.
Identifier: DOID:0111202
Synonyms: DHMN7B; distal hereditary motor neuronopathy, Harding type VIIB; distal hereditary motor neuronopathy type 7B; distal hereditary motor neuronopathy, type VIIB; distal hereditary motor neuropathy, Harding type VIIB; distal hereditary motor neuropathy type VIIB
Parent terms: is a autosomal dominant distal hereditary motor neuronopathy
Evidence codes: IEA electronic annotation

Associated genes (2):
- dctn1.L (dynactin subunit 1 L homeolog): implicated via orthology, IEA based on DCTN1 (Hsa)
- dctn1.S (dynactin subunit 1 S homeolog): implicated via orthology, IEA based on DCTN1 (Hsa)
